Organism: Homo sapiens
Source: MSigDB 2026.2.Hs, Human Phenotype Ontology

Members (14):
RET NDUFAF2 ASCL1 LBX1 TPM3 MECP2 DCTN1 CRLS1 PHOX2B HOXA1 FBXO22 ALK TPM2 MYPN

Gene list: HP_CENTRAL_HYPOVENTILATION
Central hypoventilation
Exact source: HP:0007110
